Organism: Xenopus tropicalis
Source: Gene Ontology annotations
Aspect: biological process
Evidence codes: IBA biological aspect of ancestor

Genes annotated directly: involved in, IBA (6):
gpc1 gpc3 gpc2 gpc6 gpc4 gpc5

Further genes annotated to more specific terms (20):
camk2a, camk2b, camk2d, camk2g, cnst, crnkl1, gripap1, lypla1, lyplal1, mapkapk2, mapkapk5, neto1, neto2, pgm1, pkp1, stac, stac2, stac3, vamp4, vti1b

GO term: regulation of protein localization to membrane
Any process that modulates the frequency, rate or extent of protein localization to membrane.
Identifier: GO:1905475
Synonyms: regulation of protein localisation in membrane; regulation of protein localization in membrane
Parent terms: is a regulation of protein localization; is a regulation of cellular localization
Regulates: regulates protein localization to membrane
Child terms with annotated genes: regulation of neurotransmitter receptor localization to postsynaptic specialization membrane (2); regulation of protein localization to plasma membrane (16); regulation of protein localization to ciliary membrane (1); negative regulation of protein localization to membrane (2); positive regulation of protein localization to membrane (6)
